Jaundice, Obstructive
Homo sapiens, DisGeNET, all sources

UMLS: C0022354
Class: Disease or Syndrome

Score 0.3 or more (1):
ABCB4

Score 0.1 to 0.3 (8):
- ALB (albumin)
- ADM (adrenomedullin)
- CD14 (CD14 molecule)
- CFH (complement factor H)
- LBP (lipopolysaccharide binding protein)
- PCNA (proliferating cell nuclear antigen)
- CCL2 (C-C motif chemokine ligand 2)
- UCP2 (uncoupling protein 2)

Score below 0.1, mostly text-mined (57):
GPT, MIR29A, PIK3CA, PIK3CB, PIK3CD, PIK3CG, GGTLC1, LOC102724197, ACR, ACTB, AKT1, CASP3, ABCC2, CRK, MAPK14, CYP3A4, DAO, OPN1MW, GH1, HIF1A, HMGB1, IL6, LYZ, MUC2, SERPINA1,
POMC, MAPK1, PRLR, SLC10A1, SYK, MAP3K7, TGFA, TGFB1, TLR2, TLR4, TNF, TRAF6, VCAM1, AIMP2, ABCC3, AIP, GRAP2, SLC25A13, AHSA1, PNPLA6, PPP1R15A, BRD1, RNF19A, POLDIP2, NPHP3,
KLHL1, ACE2, GPBAR1, LINC-PINT, OPN1MW2, SYCE1L, OPN1MW3
